# CS

Organism: Homo sapiens
Source: Harmonizome dataset Pathway Commons Protein-Protein Interactions
Set type: interacting protein
Association: protein-protein associations from low-throughput or high-throughput protein-protein interaction data
Measurement: association by data aggregation

citrate synthase. The protein encoded by this gene is a Krebs tricarboxylic acid cycle enzyme that catalyzes the synthesis of citrate from oxaloacetate and acetyl coenzyme A. The enzyme is found in nearly all cells capable of oxidative metablism. This protein is nuclear encoded and transported into the mitochondrial matrix, where the mature form is found. [provided by RefSeq, Jul 2008] (NCBI Entrez Gene Database, 1431)

Genes (446):
UBD, MYL6, TJP2, SYNCRIP, LDHA, PCNA, DAGLB, POLR3H, RPS7, FBXO45, ATP1A1, SFXN1, FAF1, HSPA5, EIF4G3, HNRNPK, TIMM9, GIGYF2, PUS1, TOMM6, SFN, HADHB, ITGB1, GANAB, CCT7,
HSPH1, MARCKS, GTF3C4, TOMM70, TJP1, KRT18, CLTC, HK1, TNPO2, UBE2L3, FARSA, TRAF6, PKLR, TAB2, WDR1, IPO7, PSMD2, SEC22B, DLD, HSP90AA1, PRKD2, ACTB, AP3D1, IDH2, ATP2A3,
FASN, AHSG, TAGLN2, USP11, TPM3, CCT4, TUBA1C, PCK2, ITGA2, EIF4B, RACK1, HSPE1, ANXA1, YBX1, PHB1, TCEAL2, DYNC1H1, ARHGAP1, YWHAG, ANP32A, POLR3A, VPS45, UBC, TUBB3, XPO5,
RPS24, POLR3B, RHOC, TMX1, ANXA2, PKN2, LDHB, CRYAA, ANXA5, YWHAB, PPIA, TCEAL4, FSCN1, NUP62, RPS11, PGAM1, DYNLL1, EEF2, UBL4A, HNF4A, HSP90AB1, NSDHL, COPS6, DHX9, DTD1,
SLC2A1, OTUB1, SPRYD3, FIS1, POLR1B, OPA1, ATP5PO, MCM5, CAP1, BZW1, PFKL, POLA2, DDX39B, SEC61A1, SF3A3, SERPINH1, PGM2, CHM, PCBP1, IDH1, HDAC1, ATP5F1B, CANX, HEBP2, RAP2C,
GOT1, RAN, TXN, ECPAS, RPLP0, POLR3E, RPL31, TRIM28, BSG, PLCB3, GPI, CLIC1, GRPEL1, MCC, TIMM44, HSP90B1, WDR26, YWHAZ, PRDX6, CUL3, ACAD9, PRKDC, MRE11, ARF6, NIF3L1,
NUP42, PRDX1, RTN4, PRXL2A, SGK1, RAB14, TRIM25, TP53, DDX19B, VIM, COLGALT1, FLNB, CAD, OSBPL10, DHX29, FUBP1, CTNNB1, USP4, EIF4A1, RAB2B, HLA-B, IMMT, CTNND1, HSPA9, AARS1,
HNRNPA2B1, PRIM1, PRPF8, EIF6, WDR75, BUB3, CTTN, APEX1, BASP1, CDC27, RBM8A, PKM, ZNF24, UQCRC2, UGDH, OXSR1, POLR1A, DDOST, PRDX3, CDC73, MIOS, KYNU, SSBP1, BCAP31, CAND1,
PDIA3, COPG1, KCTD6, GNB2, ACTN4, INPP4B, PHB2, MARK2, HDHD5, SF3A1, SEC23A, ERP29, PPP2R2D, ATAD3B, S100A10, XIAP, PPIB, XRCC5, TUBB2A, VDAC2, RPS14, CDK2, ACTC1, TUBA3C, AHNAK,
PDIA4, WDR59, HADHA, GTSE1, KPNB1, SQOR, KIAA0930, NUP153, KRT10, SF3B1, ACTN1, EEF1G, ARF1, ENO1, ACADVL, ARPC4, SHMT2, RAE1, PFN1, TACSTD2, EIF5A, IQGAP1, AHCY, KRT77, ASNS,
AMOT, MAP1B, MPHOSPH9, GARS1, NUP214, RTCB, ETFA, ESYT1, FKBP1A, PTPN1, CFL1, ERO1A, TOMM7, RPN1, WDR24, NUP188, CTSD, GAPDH, GLS, RAB11A, RAD50, OTUD1, CSE1L, MDM2, HSPA8,
MYDGF, PSMA7, FERMT2, PSMD6, TPM4, ATF2, CLTCL1, NUP93, RAB1A, KRT7, RAB10, ANP32B, PSMB2, MTHFD1, HSPA1B, DES, ATIC, TKT, VAPA, POLR2E, ALDOA, NUP98, TAB1, TXNDC5, AGGF1,
ACAA1, TUBA1B, USP7, GSN, DSP, G6PD, ABCF1, SLC25A12, TOMM5, MDH2, TUBB, RPS16, SLC3A2, ALDOC, NUMA1, MYH10, MPST, ARMC8, COPA, NME2P1, TUBB4B, TCP1, CALM1, DNM1L, ABAT,
VDAC3, ARF4, HSPB1, POLA1, MYH9, CYCS, SEH1L, DDX3X, CCT2, RPS25, MYO6, ATP2A2, KRT19, SMU1, NUP88, ITGB4, PSMA5, CRYAB, SYNE1, YBX3, FH, NME1, TRIP12, RPS2, TOMM22,
UQCRC1, IVNS1ABP, CCT5, GLUD2, EEF1A2, JUP, UFD1, ANXA3, DCPH1, MOGS, TUBA1A, TCEAL1, PABPC1, TRAP1, CDK5, P4HB, PRKD3, KRT8, VCP, VCL, TUBB1, S100A2, EEF1A1, POLR1C, OSBPL9,
VDAC1, TPI1, RAB2A, SIPA1L1, CD44, PSMC1, NHERF1, CTPS1, PSMC6, NME2, CNDP2, RUVBL1, NACA, EZR, ZNFX1, XRCC6, PRDX2, PGK1, TMED10, RPS19, KEAP1, EEF1D, SIN3A, HUWE1, CYC1,
PRDX5, PYGB, TOMM20, MYCBP2, ACO2, STIP1, HYOU1, RAB7A, MED14, SARS1, APMAP, COPS8, CALR, S100A11, PGAM5, PRIM2, SLC25A13, HBA2, PRKAR2A, ATE1, NPEPPS, ACLY, TPM1, PPIF, HDAC5,
YWHAE, GSTP1, PABIR2, NPM1, RPS10, CCT3, SPTAN1, OAT, NET1, SSX2IP, HSPD1, SF3A2, PFKP, TFRC, PHGDH, FLNA, MAGED4, SART1, RPL18, CALU, HNRNPH1

Link: http://www.ncbi.nlm.nih.gov/gene/1431
